# Neonatal Hepatitis

Organism: Homo sapiens
Source: Harmonizome dataset DisGeNET Gene-Disease Associations
Set type: disease
Association: gene-disease associations curated from genetic association studies
Measurement: genetic association by data aggregation from genome-wide association and other genetic association studies

Genes (21):
- H3-4 (H3.4 histone, cluster member)
- TGFB1 (transforming growth factor beta 1)
- HGF (hepatocyte growth factor)
- IGHMBP2 (immunoglobulin mu DNA binding protein 2)
- VPS33B (VPS33B late endosome and lysosome associated)
- SERPINA1 (serpin family A member 1)
- CCN2 (cellular communication network factor 2)
- PCNA (proliferating cell nuclear antigen)
- EGFR (epidermal growth factor receptor)
- SLC25A13 (solute carrier family 25 member 13)
- AMACR (alpha-methylacyl-CoA racemase)
- ATP8B1 (ATPase phospholipid transporting 8B1)
- GOLM1 (golgi membrane protein 1)
- VIPAS39 (VPS33B interacting protein, apical-basolateral polarity regulator, spe-39 homolog)
- TGFA (transforming growth factor alpha)
- ABCB11 (ATP binding cassette subfamily B member 11)
- SPP1 (secreted phosphoprotein 1)
- HSD3B7 (hydroxy-delta-5-steroid dehydrogenase, 3 beta- and steroid delta-isomerase 7)
- SPINT1 (serine peptidase inhibitor, Kunitz type 1)
- AFP (alpha fetoprotein)
- TFAM (transcription factor A, mitochondrial)

Link: https://www.disgenet.org/browser/0/1/0/C0027613
